Transcription factor: ZNF143 (zinc finger protein 143)
Species: Homo sapiens
Database: ChEA3 tissue library, heart
Content: genes co-expressed with the factor in samples of this tissue

Co-expressed genes (300):
UTP15 TSLIG2 FSAF1 MIER1 INTS8 COP1 GTF3C3 SIRAL1 RBM34 AIMP1 ZNF461 TRNAU1AP UPF2 NSL1 NSMCE2 TRAPPC13 NUP88 STRN3 MIOS USP48 BBS9 HBS1L UBE2K KIN ZFP69
PRPF4 SLC4A1AP IFT54 LRRC34 TXNRD3 CWF19L2 IMPACT DNAAF11 RIOK2 THUMPD2 CLNS1A ZNF285 SLC10A7 DCLRE1C DNAJC24 AMN1 ELP3 ZNF182 MPHOSPH6 FIP1L1 GDPD1 CMSS1 PACRGL BCCIP CSDE1
ZBTB14 RAD51C CCDC47 SNAPC3 ODR4 GLRX3 MTM1 DCAF10 IFT74 ACTR5 MRPL47 METTL4 RBBP5 NEMF CSNK1G3 ZNF234 SMC6 FRRS1 EBNA1BP2 RABEP1 MSH3 GLMN CDKN3 SLC25A33 PPP1R21
ZFP1 CDKN2AIP PTS CEP19 B3GALNT2 PRIMPOL CDC27 ALKBH8 MYNN GEMIN5 EXOC2 ZNF2 DNAJA2 HDDC2 TRAPPC8 CCDC62 SNX4 CEP44 RSBN1 PIGX HDAC8 ARFIP1 INTS9 NHEJ1 COG2
FAM114A2 SPA17 PARN COPS2 PEX3 RMP64 ABI1 HSPA4 NFKB1 ZNF846 PLS1 MBD4 PUS10 AKAP8 ZFAND4 SCFD1 UCHL5 CHURC1 NEK5 ATOX1 MSL3 PAK1IP1 MLH1 ZNF18 RNASEH2B
MAK16 SNIP1 PNPLA4 RIT1 ENPP5 CFAP36 SAAL1 MAT2B WAC RAP1A ZFP82 MAP7D3 UBR2 TCEANC HEATR5B SRPK2 CTR9 RAB2A ZNF45 DYRK4 TM9SF3 DZANK1 THOC5 MTIF2 COX19
COX18 RP11-468E2.4 UBE2F MTRR FBXO28 CCDC112 RBM41 DMC1 PPP2R2A TDRD7 MRPS22 BBS7 UFSP2 WASHC3 ECD LCA5 TERF2 SLC35D2 RPS6KC1 THRAP3 PTCD3 TTC13 TRIT1 RSPRY1 ATG7
PSME3 MBD2 PLEKHA3 SLC25A3 GTPBP10 C1orf50 AC084219.2 CLINT1 ZNF576 FAM204A REPS1 ZKSCAN5 AGMO SPICE1 RNGTT TUBGCP4 PHF20 ZNF222 SRPK1 TPP2 MAP4K3 SUPT20H AC007192.4 CHURC1-FNTB CYRIB
EAF2 PLRG1 RMC1 CCDC158 NSMAF RNF149 OXNAD1 ZRANB3 FAM76B CDK8 PMFBP1 LEMD3 TANK ZNF223 HIBCH NUDT6 USP45 PMS1 LARP7 CEP70 OTUD6B NDE1 ANKDD1A ZNF597 PSME1
FCRL1 RNF130 ZNF622 CBLL1 EEA1 RSL1D1 ZNF510 GDAP1 POLR1B TRMT1L DNAJC16 POLE2 NOL8 DPH5 CCDC25 ZMAT2 METTL9 USO1 CBFB KATNAL2 WDR75 LYG1 FRA10AC1 ELL3 P2RX4
ZNF879 AP3B1 NKAPD1 S100A2 SLC25A32 AURKC HSD17B12 LTN1 CTNNBL1 NCBP1 C12orf43 WDR49 RUNDC3B UBE3C TTC16 ACAD11 VBP1 ZNF221 PPWD1 MRPL17 YWHAB RABEPK AC008074.1 PAXIP1 HAUS6
PARP6 ENOX1 INTS14 TMEM87A ZNF250 MBIP TFB2M TBC1D7 ZHX1-C8orf76 NUB1 ZNF420 PTGR1 PARP11 TTC21A CFAP161 DHX40 RNF214 ZNF670 CCNC TRMT2B PCDH19 DROSHA QNG1 ANKRD27 TRAF3IP2
